# protein K27-linked deubiquitination

Organism: Sus scrofa
Source: Gene Ontology annotations
Aspect: biological process
Evidence codes: IEA electronic annotation

A protein deubiquitination process in which a K27-linked ubiquitin chain, i.e. a polymer of ubiquitin formed by linkages between lysine residues at position 27 of the ubiquitin monomers, is removed from a protein.

Genes annotated directly (3):
- YOD1 (YOD1 deubiquitinase): involved in, IEA
- OTUD6A (OTU deubiquitinase 6A): involved in, IEA
- USP15 (ubiquitin specific peptidase 15): involved in, IEA

Identifier: GO:1990167
Parent terms: is a protein deubiquitination
